RAPAMYCIN BJAB UP
Homo sapiens, SignatureDB (Staudt laboratory)

Genes (194):
ACADVL, ACIN1, ADA, TLE5, AKR7A3, ARHGAP1, ARPC3, ASS1, ATP2A3, ATP6AP1, ATP6V0A2, BCL7A, BMS1, BNIP3L, BRD3, BRD8, LRRC75A, ARK2N, DNPH1, CADM1, CBLB, CBX5, CCDC28A, CCNG1, CD22, CD27, CD300C, CD37, CD40, CD48, CD53, CDT1, CEACAM6, CENPF, CFLAR, CHMP2A, CLDN9, CLOCK, CORO1A, CRAT, CRHR2, CSNK1G2, CTDSP2, CYTH1, DDX46, DHTKD1, DIP2A, DMBT1, DNMT1, DOK2, DVL1, MICU2, ELL, ENPP2, DMTN, ERAL1, ERCC1, ETHE1, FEV, FKBP8, FUCA1, COLGALT1, GMDS, GMPR, GNG10, GNG7, GORAB, GPX7, H2AX, H3-3A, HAGH, HBP1, HDAC5, H2BC10, H2BC12, HLA-DPA1, HLA-DQA1, HLA-F, HMG20B, HMGA2, HMGCL, HMGCS2, HOXB9, IDH2, IFIT1, IFITM1, IGHG1, IGHV5-78, IL2RG, IL4R, ITSN2, JAK1, JUND, KCNH2, KCNMB1, KDM3B, KDM4B, MARF1, LANCL1, LAPTM5, LARP1, LOC388692, SMIM26, LOC91316, IRAG2, LRRC37B, LTA, LY86, MAP4K2, MAT1A, MCM7, MDM4, MKNK1, MPST, MT1F, MTMR2, MUSK, MUTYH, MXRA7, MYC, NACA, NCAPD2, NDC80, NOTCH4, NUPR1, OGG1, OPLAH, PAH, PDK2, PDLIM1, PEF1, PGAP2, PIK3CG, PLTP, PLXND1, PNLIPRP3, POLD4, POU2AF1, PPP2R5A, PRKCB, PTPRH, PVT1, QSOX1, RASGRP3, RBMS3, RDH5, RELB, RGS10, RGS13, RHBDL1, RNF19B, ROCK1, RPA3, RPL39, CNOT9, RRP36, RTN2, RUNX1, SASH1, SEL1L3, SH2B2, SLC35E2B, SLC38A6, GUSBP15, SNAPC3, SORL1, SPARC, SPOCK2, SSR1, SSTR2, STAT2, STAT6, SURF1, TAF10, TAFAZZIN, TBC1D1, TCF20, TCL1A, TK1, TMEM131, TNFRSF1A, TNRC6C, TOP2A, TRANK1, TXNIP, UBE2J1, UBXN1, UCKL1, UCP2, UROS, USF2, XK, XPNPEP1, ZFP36L1
